# D-lactate dehydrogenase (FAD) activity

Organism: Gallus gallus
Source: Gene Ontology annotations
Aspect: molecular function
Evidence codes: IEA electronic annotation

Catalysis of the reaction: (R)-lactate + FAD + H+ = FADH2 + pyruvate.

Genes annotated directly (1):
- LDHD (lactate dehydrogenase D): enables, IEA

Identifier: GO:0140170
Parent terms: is a D-lactate dehydrogenase activity
